# CSNK1G1 (casein kinase 1 gamma 1)

Organism: Homo sapiens
Source: KEA3, STRING library
Content: functional partners from STRING

Associated proteins (654):
STXBP1, H3-5, RABEPK, PPP3R1, H3-7, STXBP2, PPP1R12A, SNX1, H3-4, PPEF1, INVS, CNOT6L, EPHA3, FZD4, AGAP5, TUBA1C, VRK2, RAB23, PLCD3, KPTN, E2F6, LEKR1, IPMK, BMAL2, H4C3,
CCDC51, PPP1R12C, CDK4, PI4KB, GNB3, CDC25C, SIX3, RPS8, RGS16, CSNK2B, ZDHHC15, PKDCC, AP2A1, PRKACA, PLCE1, CDK11B, RGS13, UBR1, OR5F1, RGS14, EXOC2, COPB1, SPHK1, DUSP8, PIK3C3,
NDUFA3, DDX6, ATR, LRP6, EPHB6, CACNA1E, AKIRIN1, PPP6R2, RHOA, EXOC3, ZNF518B, ECT2L, GPD1L, H3C8, EXOC3L2, FZD3, PPP2R5B, WDR64, CRY2, FMNL3, YWHAZ, ANKRD6, YWHAE, PIP5K1B, RPS3,
H3-3A, USP3, KIF9, LTV1, GTF2H1, H3C10, FRMD6, PRKAA2, STX12, TBC1D25, BANF1, NCOA3, SLC41A2, ABCC1, SIX6, TPCN2, SCN1A, MAPK12, TUBB1, TUBB8, ARNT2, PIP4K2B, STX5, RGS6, CAMK1,
ZNF652, CHKA, RAB12, PAX6, RGS8, AKIRIN2, EPHA1, H3-3B, GINS4, TMEM79, PATL1, EXOC3L1, TMEM185A, YWHAH, H3C12, PPIG, NFYB, TUBA8, DDX23, GCH1, AP3B2, RGS21, CDC73, TSPYL2, TUBE1,
PCBP4, SEC24C, CRISPLD1, CRB1, AP1B1, PPP1CC, EPHA8, CCDC190, PRICKLE1, SLC2A8, PIGQ, SIX1, ELP2, SRGAP2, RRAS2, KLHDC9, APC, CUL1, KLHDC1, MYL12A, SACK1E, TUBB, GLI1, RUSC2, PI4KA,
PSEN2, USP4, TMA7, KLF3, PPIL4, GLI3, VPS16, NOTCH2NLA, AGAP10P, H4C11, TRIP4, TUBG2, PPP1CA, COMMD1, TUBB8B, AP3M1, KLHDC10, VPS33B, PPP4R4, EIF4A2, TGFBRAP1, NAPA, PIP4K2A, ELOA3P, RGS4,
GNB1, CLK3, CACNA1F, MSMO1, CALM1, ITGB8, POLR3A, TEN1-CDK3, FOXO1, LRRK2, TSNARE1, PPP2R1A, PPM1G, ABCC3, NOTCH3, ATP13A1, CSNK2A3, GRK3, MYL9, NRAS, SEC23A, PPP2R2B, PCBP2, TUBB2B, FRMD8,
PPP2R5A, E2F4, SEC24B, SLC2A13, ABCC12, CDC25B, CDC7, TTC13, RELCH, MAPK3, NSG1, RGS17, ANGEL2, DVL2, PPP1CB, PPP2CB, ABCC6, RUNDC3B, ZDHHC6, VPS33A, FMNL1, USP7, ARFGAP1, KIF11, SLMAP,
GSK3A, AGAP2, EPHA6, IP6K2, RGS1, TUBA3D, ZNF79, NOTCH2, EPHB3, MYL6B, N4BP2, CSNK2A1, METTL6, RANBP2, PPID, NSMCE2, RELA, H4C7, TBC1D9B, TRAF6, PNPO, PPP3CB, SCN3A, BMAL1, H4C5,
STAG1, PRICKLE2, ANHX, IGHV3-11, SIX2, PER3, GSK3B, ZNF852, H3C11, LRP5, EPHA7, ZDHHC2, HSPA1L, EXOC4, TUBB4A, VWA1, H4C2, CIMAP3, SFN, GAK, GNB4, TUBA3E, SOD3, CDKL5, PKN1,
H3C3, ATP9B, ADAP2, PPEF2, NLK, H4C4, ABCC5, CATSPER4, YWHAB, AGAP14P, HUWE1, CKAP5, RAP1B, PSG3, SEC23B, PNKP, KAT2B, NCOA2, ZDHHC20, CSNK2A2, SACK1B, CWC27, AGAP3, NUP93, EXOC6B,
H4C9, KRTAP5-8, SEC31B, PATL2, H4C12, TBC1D15, CHEK1, NKTR, C2CD4B, TUBA1A, CRY1, GPD1, EPHA4, YWHAG, FBXO42, SCN8A, CHKB, RAB11A, AGAP1, PPIL2, PPIL6, SACK1A, H3C6, PPP2R1B, PRKACB,
C11orf24, TRAIP, PPP2R5E, SULT2B1, FBXL13, SEC24D, TMEM217, CALM3, CCS, EPHA2, EPHB2, EXOC5, POLDIP3, PPP4C, PUM3, H4C14, VPS18, STX7, SACM1L, GNB5, PCYT1A, FMNL2, GAS1, CERT1, RGS10,
KRTAP5-2, ABCC2, PIP5KL1, PPP6R1, TPCN1, MBNL1, POLA1, AXIN1, ZC3H10, TUBA1B, EIF5, POLR2A, EPHA5, HFE, TUBG1, KLHDC2, GLIPR1, RAB11B, CDK6, E2F2, CRB2, DIDO1, RABL2B, H4C6, CSNK1G3,
CAAP1, RAPGEF2, ABO, H3C14, PNCK, PPP5C, ZDHHC13, TSPYL6, H4C1, TUBAL3, FZD6, SCN10A, DDX3X, TANC1, SCN7A, PPP1R10, CDC25A, TUBA3C, TMX1, SCN2A, RGS3, FZD1, DHH, JAG1, EXOC6,
VANGL1, PPP2R5D, CNOT6, ENTREP2, TSR1, ANO8, VPS39, BMP2K, TIMELESS, NALCN, MIER1, SIX5, KRAS, GRK2, H3C2, CSNK1G2, PKN2, TUBD1, H4C8, NAPB, RABL2A, H3C4, CHEK2, STK36, UBXN7,
ZNF41, PPP6C, MBNL3, KCNT1, SUMF1, MYL12B, RGS12, PCYT2, BBOF1, CDK3, RAB3IL1, VPS11, PCBP3, WDR76, AP3B1, STXBP3, ZNF879, SCN9A, CACNA1S, PSTK, OGT, GNB2, RAP1A, CAMK4, H4C15,
NCOA1, TSPYL4, GRID2IP, CLK2, BTRC, DVL1, SACK1H, PCBP1, PPP2R5C, TUBA4A, ZBTB47, SNRPF, SHH, AXIN2, YWHAQ, RGS2, HRAS, CTNNB1, PASK, MON1B, FZD5, VPS41, E2F1, ANO10, RIPK4,
TP53, SDF2L1, CACNA1A, H4C13, GLI2, MAPK1, RAB25, CAMK1G, PER2, PPP5D1P, H2BC9, CLOCK, TBC1D17, KMT5A, HGH1, EIF4B, IP6K1, PCM1, ANKLE2, E2F5, UBR2, PRKACG, RNASEL, BTBD2, KTI12,
BTBD1, FZD9, NUP205, AP3D1, IP6K3, PPP4R1, TUBB2A, HSF5, NOTCH1, CATSPER2, AP2A2, EPHB1, PRKCE, SSH2, RHEB, PIP4K2C, SLC2A10, RPS25, PYGO1, SMO, RGP1, FBXW11, PPM1D, POPDC2, H3C1,
CENPA, MBNL2, H3C13, H4C16, CDK1, INSR, KDM6A, RIOK2, EXOC3L4, TBCE, ASF1A, TCF7L1, MPZL2, RGS9, JAG2, RGS11, LONRF2, PIP5K1C, WNT3A, RGS7, PSEN1, SCN4A, DVL3, TNFAIP2, WNT9A,
PLA2G4C, VRK3, EPHA10, PPP3CC, DENND11, SIX4, HOXD11, E2F3, CNTRL, EML2, RAB8B, AMMECR1, ADGRL2, STX16, MON1A, TUBB4B, TBC1D21, AP2B1, ECT2, TSPYL1, PER1, SOS1, TANC2, SOD1, SET,
RGS5, TUBB6, CATSPER3, RAB3IP, CNOT3, AP4B1, AP3M2, PPP3CA, ABCC8, RGS19, PPP2CA, CALM2, VANGL2, H3C7, RGS18, SCN5A, PCYT1B, PRKAA1, SRGAP2B, SEC31A, AGAP6, YKT6, CELA3A, CCNT1, PPP1R12B,
ARNT, POLR1A, ELP3, ALYREF, EPHB4, BANF2, DDX49, ALG8, PIP5K1A, NFYA, PPP6R3, ELP1, SLC2A12, ZDHHC17, CREB5, ASF1B, CACNA1B, AAK1, CACNA1C, A1BG-AS1, DUSP14, SLC25A22, ABCC9, IHH, C2orf66,
H3C15, PRKCH, RGS20, CACNA1D, STX17, CD38, OXSM, PREB, TSPYL5, INPP5B, NPAS2, AGAP4, ANKRD40, ATPSCKMT, SLC2A6, PIKFYVE, SEC24A, ABCC4, PRICKLE3, RAB11FIP3, SCN11A, FBXL22, SETSIP, TPR, CLSPN,
STK16, ATP9A, ANAPC7, FLNC
